Organism: Homo sapiens
Source: Harmonizome dataset HPO Gene-Disease Associations
Set type: phenotype
Association: gene-phenotype associations by mapping disease genes to disease phenotypes
Measurement: association by data aggregation

Genes (7):
ADA, ARHGDIA, COQ6, LAMB2, NPHS1, PLCE1, WT1

Gene set: diffuse mesangial sclerosis
Diffuse sclerosis of the mesangium, as manifestated by diffuse mesangial matrix expansion. (Human Phenotype Ontology, HP_0001967)
Link: http://compbio.charite.de/hpoweb/showterm?id=HP:0001967
